Organism: Mus musculus
Source: Mouse Genome Informatics, Mammalian Phenotype annotations of single-gene genotypes

Genes whose perturbation gives this phenotype (1):
- Cyp19a1 (cytochrome P450, family 19, subfamily a, polypeptide 1): Cyp19a1<tm1Esi>/Cyp19a1<tm1Esi> PMID:9618522

Phenotype: abnormal labium morphology
any structural anomaly of the folds of skin which form the inner lips (labia minora) and outer lips (labia majora) on both sides of the vaginal opening
Identifier: MP:0003511
Parent terms: is a abnormal external female genitalia morphology
